GRWD1
Homo sapiens, miEAA, miRTarBase mature

microRNAs (74):
hsa-miR-1199-5p, hsa-miR-1200, hsa-miR-1228-3p, hsa-miR-1275, hsa-miR-1306-5p, hsa-miR-149-3p, hsa-miR-16-5p, hsa-miR-185-5p, hsa-miR-204-3p, hsa-miR-2392, hsa-miR-24-3p, hsa-miR-26b-5p, hsa-miR-27a-3p, hsa-miR-3192-5p, hsa-miR-320a-3p, hsa-miR-326, hsa-miR-330-5p, hsa-miR-340-3p, hsa-miR-383-3p, hsa-miR-3914, hsa-miR-3928-3p, hsa-miR-4284, hsa-miR-4306, hsa-miR-4314, hsa-miR-4324,
hsa-miR-4443, hsa-miR-4524a-3p, hsa-miR-4525, hsa-miR-4537, hsa-miR-4644, hsa-miR-4646-5p, hsa-miR-4665-5p, hsa-miR-4676-5p, hsa-miR-4684-5p, hsa-miR-4723-5p, hsa-miR-4728-5p, hsa-miR-4733-5p, hsa-miR-4756-3p, hsa-miR-4766-5p, hsa-miR-4786-3p, hsa-miR-488-3p, hsa-miR-5010-5p, hsa-miR-514a-5p, hsa-miR-539-5p, hsa-miR-544b, hsa-miR-548c-3p, hsa-miR-5681a, hsa-miR-5698, hsa-miR-5700, hsa-miR-575,
hsa-miR-6079, hsa-miR-6089, hsa-miR-619-5p, hsa-miR-625-5p, hsa-miR-6506-5p, hsa-miR-6515-5p, hsa-miR-671-5p, hsa-miR-6730-5p, hsa-miR-6731-5p, hsa-miR-6751-3p, hsa-miR-6771-3p, hsa-miR-6785-5p, hsa-miR-6799-5p, hsa-miR-6827-3p, hsa-miR-6828-5p, hsa-miR-6870-5p, hsa-miR-6883-5p, hsa-miR-6894-5p, hsa-miR-7106-5p, hsa-miR-7111-5p, hsa-miR-7154-3p, hsa-miR-765, hsa-miR-766-5p, hsa-miR-8085
